# L-glutamine metabolic process

Organism: Macaca mulatta
Source: Gene Ontology annotations
Aspect: biological process
Evidence codes: IBA biological aspect of ancestor; IEA electronic annotation

The chemical reactions and pathways involving glutamine, 2-amino-4-carbamoylbutanoic acid.

Genes annotated directly (3):
- CAD (carbamoyl-phosphate synthetase 2, aspartate transcarbamylase, and dihydroorotase): involved in, IBA; IEA
- CPS1 (carbamoyl-phosphate synthase 1): involved in, IEA; IBA
- LOC701437 (glycine N-acyltransferase-like protein 1): involved in, IBA

Genes annotated directly: involved in, IEA (16):
ASNS, ASNSD1, BLOC1S6, CTPS1, CTPS2, GFPT1, GFPT2, GGH, GLS, GLS2, GLUD1, GMPS, PFAS, PPAT, SIRT4, UCP2

Further genes annotated to more specific terms (4):
ALDH18A1 GLUL LGSN PYCR1

Identifier: GO:0006541
Synonyms: glutamine metabolism
Parent terms: is a proteinogenic amino acid metabolic process
Child terms with annotated genes: L-glutamine catabolic process (5); L-glutamine biosynthetic process (2)
